ZNF510 (zinc finger protein 510)
Homo sapiens, ChEA3 tissue library, retina

Content: genes co-expressed with the factor in samples of this tissue

Co-expressed genes (300):
PDIK1L, GPBP1, BRAF, RLF, ACVR2A, DOP1A, EPB41, NEK4, ARMC8, ZNF34, FAM184A, NCOA2, RP11-213G2.3, GDAP1, TOP2B, CILK1, EPB41L5, ZNF879, RSBN1, PRKACB, SCAF8, ZNF354C, MARCHF1, PHF3, ZNF502,
CLASP2, MAGI3, PPP1R9A, HEATR5B, PIKFYVE, SETD2, FBXO3, AFTPH, STRBP, PPM1A, CCDC191, TRIM2, RUFY3, ARL6, KDM5B, STXBP5L, EPC2, ZNF33A, ZDHHC17, CCDC181, AGO4, KAT6A, VPS36, ZYG11B, GKAP1,
UBR3, ZNF654, NRCAM, CRBN, TRAK1, CRB1, FAM135A, BTBD8, SMIM13, AKT3, MATR3, XPA, KMT5B, TSLIG2, ZNF197, ATF2, ANKRD17, BLTP1, ZNF398, AASDH, ARID4B, PCM1, TTC32, MARK1, PPFIA2,
SP4, KIF1B, RSBN1L, TRIM9, OLFM3, EPHA3, TBCCD1, PRKRA, ESRRG, DCAF17, LCA5, TRIM23, TMEM244, ZNF638, SLC35F1, SAXO6, USP42, EPM2AIP1, PPM1L, DENND5B, FZD3, TXNDC16, CWF19L2, PAN3, YTHDC1,
FBXO21, ZNF644, NEUROD1, COA5, MAP2, HFM1, USP47, EML1, KIF3A, ZNF608, KIAA0232, CLASP1, NUDT3, TRIB2, KAT2B, GIGYF2, ZBTB18, SSX2IP, STAU2, RGS16, ZBTB44, ASH1L, LATS1, KBTBD2, IFT88,
SENP6, C1QTNF3-AMACR, ZNF10, TTC21B, SLAIN1, NAA35, BTRC, REPS1, FAM168A, COX20, AGGF1, POU2F1, CNOT7, RBAK, ZNF518A, PUM1, ZNF883, ANKRD33B, ZXDC, PTPN13, RALGPS2, PPP6R3, CNOT6L, MSL2, ZFYVE9,
NBEA, CDC40, FAM8A1, ARFGEF1, MACO1, AGAP1, REV1, AUH, CADPS, PHYHIPL, GRIA4, SEC24B, RMND5A, ANKRD46, AKAP9, PLCL2, THAP9, ARID2, DIRAS2, ZNF484, SLU7, SYT1, FSD1L, NCOA1, ICA1L,
PTPN4, SLC25A12, WAC, NPAT, ANGPTL1, BTAF1, ID4, MED13L, ZNF12, EPM2A, SESN1, MTMR9, WDR17, TADA1, CADM2, KCNA3, ERCC6L2, MATCAP2, ZBTB34, PWWP2A, B3GALT2, UNC13B, SBF2, CXXC4, ADAM22,
ZNF678, EML5, C9orf72, PTAR1, CADM1, PLEKHM3, RAB28, SAMTOR, ARL14EP, HIPK1, NAB1, MTURN, ZFAND4, SRPK2, PCDHA11, KMT2E, PCARE, ELF2, ZNF514, NR1D2, MAP3K4, CEP295, MEGF10, ZNF25, RBM33,
CSRNP3, KIAA1958, GLCCI1, XPO4, PCDHB4, MEIS1, BRSK2, NIN, ZRANB1, ARB2A, CASTOR3P, SYT9, CERKL, PPP4R3B, HEY2, HERPUD2, SEC22A, FAM161A, JMY, ST7L, BOD1L1, SLC36A4, AHI1, CCDC89, DNAJC27,
BBIP1, RBSN, CNTRL, RGS8, RCOR3, KAT6B, MYNN, BMAL1, GTF2I, QTMAN, RSF1, PCDHA3, KLHL12, RIMBP2, CDK13, TOGARAM1, ATP2B1, USPL1, ZNF721, CNGA3, PEX1, CACNA2D2, KIF2A, DCAF8, CH17-64J14.4,
RNF146, ANKRD26, NT5C2, ZHX1, EMSY, RASA2, ATXN7L3B, FGD4, AMER3, SF3B1, TMEM170B, DCLK2, N4BP2, TTLL7, ADGRB3, PIK3R4, HMBOX1, ZBTB11, BRD10, SCRN3, RBBP4, ZMYM2, RPS27P25, ANKS1A, FAM168B
